GO term: immunological synapse formation
Species: Homo sapiens
Database: Gene Ontology annotations
Description: The formation of an area of close contact between a lymphocyte (T-, B-, or natural killer cell) and a target cell through the clustering of particular signaling and adhesion molecules and their associated membrane rafts on both the lymphocyte and target cell, which facilitates activation of the lymphocyte, transfer of membrane from the target cell to the lymphocyte, and in some situations killing of the target cell through release of secretory granules and/or death-pathway ligand-receptor interaction.
Identifier: GO:0001771
Synonyms: formation of immunological synapse
Parent terms: is a cell-cell recognition; part of lymphocyte activation
Aspect: biological process
Evidence codes: IBA biological aspect of ancestor; IDA direct assay; IMP mutant phenotype; ISS sequence or structural similarity

Genes annotated directly (6):
- MSN (moesin): involved in, IDA PMID:27405666
- PRF1 (perforin 1): involved in, IDA PMID:21438968; IBA
- CCL19 (C-C motif chemokine ligand 19): involved in, ISS
- CD6 (CD6 molecule): involved in, IMP PMID:15294938
- CD81 (CD81 molecule): involved in, IMP PMID:23858057
- CCL21 (C-C motif chemokine ligand 21): involved in, ISS

Shown not to apply (1):
- CORO1A (coronin 1A): involved in, IMP PMID:24760828
